cey-2 (CSD domain-containing protein)
Caenorhabditis elegans, TFLink, small- and large-scale evidence

Targets (51):
drr-2, mans-1, tasp-1, usp-14, cyc-2.1, fah-1, sptl-3, sec-61.G, bre-4, rpl-35, amph-1, scav-2, rpl-18A, ugt-64, cdc-48.1, mcu-1, pck-2, pms-2, srz-62, lys-1, mog-4, tdo-2, ugt-58, pkg-2, atf-7,
fat-6, acs-14, klf-1, ugtp-1, vnut-1, cnt-2, iff-2, paqr-1, nhr-68, ints-4, set-16, vig-1, twk-5, haf-3, cox-5A, rpl-3, sma-2, spcs-3, rpl-15, his-1, ceh-99, nhr-49, rnp-2, cest-10, cyd-1,
fust-1
